Organism: Homo sapiens
Source: miEAA, miRPathDB GO Molecular function mature

microRNAs (1):
- hsa-miR-186-5p

microRNA set: adenyl deoxyribonucleotide binding
